# MTOR

Organism: Homo sapiens
Source: Harmonizome dataset KEA Substrates of Kinases
Set type: kinase
Association: substrate-kinase associations from low-throughput or high-throughput phosphoproteomics data
Measurement: association by data aggregation

mechanistic target of rapamycin (serine/threonine kinase). The protein encoded by this gene belongs to a family of phosphatidylinositol kinase-related kinases. These kinases mediate cellular responses to stresses such as DNA damage and nutrient deprivation. This protein acts as the target for the cell-cycle arrest and immunosuppressive effects of the FKBP12-rapamycin complex. The ANGPTL7 gene is located in an intron of this gene. [provided by RefSeq, Sep 2008] (NCBI Entrez Gene Database, 2475)

Genes (81):
- AFAP1 (actin filament associated protein 1)
- AHNAK (AHNAK nucleoprotein)
- AKAP11 (A-kinase anchoring protein 11)
- AKT1 (AKT serine/threonine kinase 1)
- AKT1S1 (AKT1 substrate 1)
- ANKRD17 (ankyrin repeat domain 17)
- APBA3 (amyloid beta precursor protein binding family A member 3)
- ARHGAP29 (Rho GTPase activating protein 29)
- ATXN2L (ataxin 2 like)
- BAG3 (BAG cochaperone 3)
- BRD9 (bromodomain containing 9)
- CDC42BPB (CDC42 binding protein kinase beta)
- CHFR (checkpoint with forkhead and ring finger domains)
- CUX1 (cut like homeobox 1)
- DAP (death associated protein)
- DDX18 (DEAD-box helicase 18)
- DENND2B (DENN domain containing 2B)
- DEPTOR (DEP domain containing MTOR interacting protein)
- DLG5 (discs large MAGUK scaffold protein 5)
- DNMT1 (DNA methyltransferase 1)
- DPYSL3 (dihydropyrimidinase like 3)
- EEF2K (eukaryotic elongation factor 2 kinase)
- EHMT2 (euchromatic histone lysine methyltransferase 2)
- EIF3F (eukaryotic translation initiation factor 3 subunit F)
- EIF4EBP1 (eukaryotic translation initiation factor 4E binding protein 1)
- EIF4EBP2 (eukaryotic translation initiation factor 4E binding protein 2)
- EIF4EBP3 (eukaryotic translation initiation factor 4E binding protein 3)
- EIF4G1 (eukaryotic translation initiation factor 4 gamma 1)
- ELL (elongation factor for RNA polymerase II)
- FASN (fatty acid synthase)
- FLNA (filamin A)
- FOXK1 (forkhead box K1)
- FOXK2 (forkhead box K2)
- FSAF1 (40S small subunit processome assembly factor 1)
- GRB10 (growth factor receptor bound protein 10)
- IRS1 (insulin receptor substrate 1)
- IRS2 (insulin receptor substrate 2)
- ISCU (iron-sulfur cluster assembly enzyme)
- JUN (Jun proto-oncogene, AP-1 transcription factor subunit)
- LARP1 (La ribonucleoprotein 1, translational regulator)
- MAF1 (MAF1 negative regulator of RNA polymerase III)
- MAP1B (microtubule associated protein 1B)
- MAPKAP1 (MAPK associated protein 1)
- MCL1 (MCL1 apoptosis regulator, BCL2 family member)
- MTOR (mechanistic target of rapamycin kinase)
- MYC (MYC proto-oncogene, bHLH transcription factor)
- MYCN (MYCN proto-oncogene, bHLH transcription factor)
- NES (nestin)
- NFATC4 (nuclear factor of activated T cells 4)
- NFRKB (nuclear factor related to kappaB binding protein)
- NUMA1 (nuclear mitotic apparatus protein 1)
- NUP188 (nucleoporin 188)
- OXSR1 (oxidative stress responsive kinase 1)
- PATL1 (PAT1 homolog 1, processing body mRNA decay factor)
- PHLDB1 (pleckstrin homology like domain family B member 1)
- PHLDB2 (pleckstrin homology like domain family B member 2)
- PLD2 (phospholipase D2)
- POLR2A (RNA polymerase II subunit A)
- PPP2R5C (protein phosphatase 2 regulatory subunit B'gamma)
- PTPN13 (protein tyrosine phosphatase non-receptor type 13)
- RC3H1 (ring finger and CCCH-type domains 1)
- RPRD1B (regulation of nuclear pre-mRNA domain containing 1B)
- RPS6KB1 (ribosomal protein S6 kinase B1)
- RPS6KB2 (ribosomal protein S6 kinase B2)
- RPTOR (regulatory associated protein of MTOR complex 1)
- SGK1 (serum/glucocorticoid regulated kinase 1)
- SMCR8 (SMCR8-C9orf72 complex subunit)
- SRRM1 (serine and arginine repetitive matrix 1)
- SRRM2 (serine/arginine repetitive matrix 2)
- STAT3 (signal transducer and activator of transcription 3)
- SZT2 (SZT2 subunit of KICSTOR complex)
- TAF3 (TATA-box binding protein associated factor 3)
- TBC1D10B (TBC1 domain family member 10B)
- TOPORS (TOP1 binding arginine/serine rich protein, E3 ubiquitin ligase)
- UBR4 (ubiquitin protein ligase E3 component n-recognin 4)
- ULK1 (unc-51 like autophagy activating kinase 1)
- WASHC2A (WASH complex subunit 2A)
- WIPI2 (WD repeat domain, phosphoinositide interacting 2)
- WNK1 (WNK lysine deficient protein kinase 1)
- YWHAZ (tyrosine 3-monooxygenase/tryptophan 5-monooxygenase activation protein zeta)
- ZNF768 (zinc finger protein 768)

Link: http://www.ncbi.nlm.nih.gov/gene/2475
